# PKNOX2 (PBX/knotted 1 homeobox 2)

Organism: Homo sapiens
Source: ChEA3 tissue library, prostate
Content: genes co-expressed with the factor in samples of this tissue

Co-expressed genes (300):
ZFHX3, TMCO5B, PTPRS, RP11-192H23.4, BBS5, FOXP4, ANO7, SYT7, METTL21A, PSD4, SETD1B, LA16C-431H6.6, TRPM4, C15orf40, SLC38A9, SRCAP, BICRA, KMT2D, RREB1, MECP2, DOP1B, MTHFR, SIPA1L3, AMDHD1, FBXL8,
MYO15B, MEIS2, KDM4B, DISP2, RP11-152F13.13, RP11-5A19.5, NCOR2, PKD1, TULP4, SLC12A5, GREB1, HECTD4, MLLT6, NFIC, PNPLA7, TLE3, PKD1P6, PKD1P1, MTCL2, TOM1L2, TACC2, ZC3H4, IRGQ, RASEF, DTX2P1,
TAPBP, LRP1, TNS1, PRR12, AC005077.14, STUM, RP11-958N24.1, GATD1, SLC27A1, FOXF2, EP400, PABIR3, CBFA2T2, HSF4, C2CD3, LTBP4, LA16C-3G11.7, GALNT17, GTF3C1, SLC45A3, LMF1, IGSF9B, MGRN1, ZNF609, TNRC18,
MAML3, AL590235.1, SEMA4D, SNRNP70, PIP5K1C, AC004813.1, CLEC16A, MAU2, SEC16A, VMAC, TBC1D24, C4orf36, CHRNA2, ZBTB16, VPS53, PLCG2, SIDT2, PCDHGB1, ZZEF1, MS4A4E, SLC22A20P, ABAT, CACNA1H, MYLKP1, PLA2G4F,
PTGIS, GALNT16, ARHGEF17, PIGL, PGPEP1, AC010970.2, GOSR1, SFI1, SHANK2, LENG8, CIITA, CREB3L1, TAF8, SETBP1, SRRM2, AKNA, NISCH, DIP2A, FOXK1, ADCY9, ZNF264, PTPRN2, NR4A1, FYCO1, PROB1,
PEX26, HIF3A, PLEKHM1P1, TRPS1, GNG7, BOC, HEMK1, MLXIP, CABIN1, SNED1, SAMD4B, GUSBP3, TNRC6C, TUBGCP6, COBL, TNS2, REPS2, MCF2L, CREBBP, ACACB, KATNIP, SGSH, RBMXL3, SSBP2, TMEM120B,
MTRNR2L3, FOXN3, CLN3, RNASE10, KMT2B, IQSEC1, CICP14, TSSC2, SDK2, HDAC4, LRRTM4, WNK4, CHST12, SHROOM2, SPDYE16, MVB12B, CSPG4P12, MORC4, ELOA3P, NFASC, MBD6, ERBB2, DMWD, ZNF8, SOX13,
EHMT1, CACNA1C, AL136097.1, CGNL1, TNXB, TRPV1, ZNF70, PHLDB3, BRD4, SIK2, SLITRK3, ZNF423, RILPL2, ACOX3, ADGRA2, PTP4A3, ESCO1, ZNF462, BCAM, C9orf152, SCAND2P, RP11-10O17.1, CYBC1, RABEP2, FAM193A,
RP11-382A20.3, DPY19L2P2, SLC25A42, STAG3L3, GTF2IP13, PLCZ1, AL589743.1, MAVS, SGSM2, NEIL1, AL023875.1, C6orf132, ZC3H7B, CA5A, CUX2, DNAH1, TSLIG3C, ZNF91, SLC22A23, GTPBP1, NFIA, CDKL5, UBAP1L, DNHD1, KANSL3,
PROSER3, ATXN2, EEF2K, FLCN, CBFA2T3, ZNF445, SNX29, NLRC5, RP11-308D16.2, TRANK1, MED9, PEAK1, EXD3, CAMKK2, LRRC26, AKT2, DIP2C, ACAP1, CHD3, TCTN1, CERS4, EVC, LAIR1, WHRN, ZMIZ1,
RP11-1212A22.1, HMCN2, ERGIC1, TMEM198B, ZNF500, NLRC3, TMEM63A, WNK2, RP11-188C12.2, FCAR, SLC37A2, GSG1L, MAPK8IP3, SLC35E3, HIC1, ZNF850, SPDYE21, WDFY3, SLC7A8, PER1, MSH5, EFCAB12, PPP1R13B, CCDC57, CRACR2A,
WDR31, ITPKB, CSPG4P10, SBK1, MIDEAS, CLN8, TMEM192, TSC2, ZNF382, CRY2, MRTFB, NATD1, FAM221A, PHLDB1, ZBTB4, ST3GAL2, EMILIN1, CLK3, MEF2D, B3GAT1, KIAA1755, MNT, ADRA1A, LRCH3, USP17L9P
